Curated Gene Ontology annotations of one organism
Evidence codes: EXP inferred from experiment; IC inferred by curator; IDA direct assay; IPI physical interaction; ISS sequence or structural similarity

DNA (cytosine-5-)-methyltransferase activity (molecular function, GO:0003886)
- TRDMT1 (tRNA (cytosine(38)-C(5))-methyltransferase): enables, EXP PMID:23103599

RNA polymerase III general transcription initiation factor activity (molecular function, GO:0000995)
- Tbp (TATA-box-binding protein): enables, ISS

calcium ion binding (molecular function, GO:0005509)
- O18498 (Mannosyl-oligosaccharide alpha-1,2-mannosidase IA): enables, ISS

cytochrome-c oxidase activity (molecular function, GO:0004129)
- COIII (Cytochrome c oxidase subunit 3): enables, ISS

mannosyl-oligosaccharide 1,2-alpha-mannosidase activity (molecular function, GO:0004571)
- O18498: enables, IDA PMID:10764822; enables, IDA PMID:9147053

mannosyl-oligosaccharide 1,3-1,6-alpha-mannosidase activity (molecular function, GO:0004572)
- O18497 (Alpha-mannosidase 2): enables, IDA PMID:9061370

neuropeptide hormone activity (molecular function, GO:0005184)
- ast (Allatostatin): enables, ISS PMID:12706626

protein binding (molecular function, GO:0005515)
- G3CKA6 (Actin): enables, IPI with UniProtKB:Q93KQ6 PMID:25664724

telomerase RNA binding (molecular function, GO:0070034)
- TERT (Telomerase reverse transcriptase): enables, IDA PMID:40020192

telomerase activity (molecular function, GO:0003720)
- TERT: enables, IDA PMID:40020192

telomeric repeat DNA binding (molecular function, GO:0042162)
- TERT: enables, IDA PMID:40020192

zinc ion binding (molecular function, GO:0008270)
- RpS29 (Small ribosomal subunit protein uS14): enables, ISS

Golgi apparatus (cellular component, GO:0005794)
- O18498: located in, IDA PMID:11222938

Golgi membrane (cellular component, GO:0000139)
- O18497: located in, ISS

cytoplasm (cellular component, GO:0005737)
- RpL13 (Large ribosomal subunit protein eL13): located in, ISS
- RpS8 (Small ribosomal subunit protein eS8): located in, ISS
- RpL11 (Large ribosomal subunit protein uL5): located in, ISS
- RpS23 (Small ribosomal subunit protein uS12): located in, ISS
- RpS21 (Small ribosomal subunit protein eS21): located in, ISS
- RpS28 (Small ribosomal subunit protein eS28): located in, ISS
- RpS6 (Small ribosomal subunit protein eS6): located in, ISS
- RpS7 (Small ribosomal subunit protein eS7): located in, ISS
- RpS29: located in, ISS
- TRDMT1: located in, EXP PMID:23103599
- eIF-5A (Eukaryotic translation initiation factor 5A): located in, ISS

cytoplasmic side of rough endoplasmic reticulum membrane (cellular component, GO:0098556)
- RpS28: located in, ISS

cytosol (cellular component, GO:0005829)
- RpL13: located in, ISS

cytosolic small ribosomal subunit (cellular component, GO:0022627)
- RpS23: part of, ISS
- RpS28: part of, ISS
- RpS29: part of, ISS

membrane (cellular component, GO:0016020)
- RpS8: located in, ISS

mitochondrial inner membrane (cellular component, GO:0005743)
- COIII: located in, ISS

nucleus (cellular component, GO:0005634)
- RpL11: located in, ISS
- Tbp: located in, ISS
- TRDMT1: located in, EXP PMID:23103599

ribosome (cellular component, GO:0005840)
- RpS28: part of, ISS
- RpS29: part of, ISS

rough endoplasmic reticulum (cellular component, GO:0005791)
- RpS23: located in, ISS
- RpS21: located in, ISS
- RpS28: located in, ISS
- RpS29: located in, ISS

small-subunit processome (cellular component, GO:0032040)
- RpS8: part of, ISS
- RpS6: part of, ISS
- RpS7: part of, ISS

telomerase catalytic core complex (cellular component, GO:0000333)
- TERT: part of, IDA PMID:40020192

transcription factor TFIID complex (cellular component, GO:0005669)
- Tbp: part of, ISS

N-glycan processing (biological process, GO:0006491)
- O18497: involved in, ISS
- O18498: involved in, IDA PMID:10764822; involved in, IC PMID:9147053

cytoplasmic translation (biological process, GO:0002181)
- RpS23: involved in, ISS
- RpS28: involved in, ISS
- RpS29: involved in, ISS

mannose metabolic process (biological process, GO:0006013)
- O18497: involved in, IDA PMID:9061370

negative regulation of juvenile hormone biosynthetic process (biological process, GO:0045968)
- ast: involved in, ISS PMID:12706626

protein localization to chromosome, telomeric region (biological process, GO:0070198)
- TERT: involved in, IDA PMID:40020192

ribosomal small subunit biogenesis (biological process, GO:0042274)
- RpS8: involved in, ISS
- RpS6: involved in, ISS
- RpS7: involved in, ISS

telomere maintenance via telomerase (biological process, GO:0007004)
- TERT: involved in, IDA PMID:40020192

transcription by RNA polymerase II (biological process, GO:0006366)
- Tbp: involved in, ISS

transcription by RNA polymerase III (biological process, GO:0006383)
- Tbp: involved in, ISS

Organism: Spodoptera frugiperda
